Tet2 (tet methylcytosine dioxygenase 2) (part 4 of 4)
Mus musculus, TFLink, small- and large-scale evidence

Targets, continued:
Zfp457 Hspa9 Hrk Tbce Mtcl1 Mon1a Zc3hav1 Gm14403 Kctd4 Arhgef11 Aifm2 Ptpn5 Wdtc1 Bmp8b Nlrp3 Phf2 Pcnx3 Eif3f Alkbh7 Rnf39 Lag3 Ppig Slc8b1 Khdrbs1 Zfp687
Adck5 Wipi1 Plcd4 Fam220a Zcchc3 Cdk9 Fuca2 Sec62 Zfr Trim68 Plekha4 Bbs4 Zcchc2 Mafk Fam162a Brwd1 Hat1 Mns1 Zgpat Cptp Rnf19a Prelid1 Cdyl2 Mapre3 Zfp36
Ptp4a1 Gabra2 4933430I17Rik Ankrd40 Btbd17 Tpra1 Mtnd6 Kdm6a Filip1l Mansc1 Mtus1 Mcam Zscan29 2610042L04Rik Cryba4 Rab18 Dctd Ipo4 Ubr1 Apoo Zbtb35 Zcchc17 Tbc1d17 Mlf2 Mettl17
Slc7a5 Pramel1 Paqr7 Megf11 Jade1 Pdcd7 Cend1 Serpinf1 Tmtc2 Bicdl1 Xrcc4 Fh1 Fads2 Bcl2l13 Rint1 Cyp2r1 Mpc2 Shprh Cxcl12 Ptrhd1 Myo18b B4galt6 4931422A03Rik Mcm8 Ulk2
Dexi Gucy1b1 Snrnp25 Zdhhc24 Pcsk5 Cbfa2t3 Mbnl3 Kmt5a Pard3 Susd1 Dusp28 Fam8a1 Tex2 Snhg11 Rcor2 Sf3b4 Oprd1 Virma Marcksl1 Fan1 Vgll3 Slc25a40 Thap12 Ccdc159 Rrs1
Slc30a9 Depdc5 Mbtps2 Ncbp2as2 Jph1 3110070M22Rik Cntd1 Tmem106c Cc2d1b Izumo2 Rps13 Uckl1 Rnf166 Rexo1 Adra2b Ptger3 Tnc Cdk4 Cers4 Prcp Slc6a3 4933427D14Rik Garem1 Fbxl20 Zfp273
Psenen Pitrm1 Gm14443 Impa1 Braf Nucks1 Cilp2 Atp1a1 Gli2 Ccp110 Rnf4 Ppp1r36dn Mafg Trim16 Dipk1c Cited2 Psme3ip1 Kif5b E230025N22Rik Wdr43 Snx4 Pvalb Vta1 Smarce1 Lgr5
Rbm17 Tlcd3a Slc60a2b Ninj2 Fbxo17 Cct8 Slc5a5 2210418O10Rik Bcs1l Cox16 Dok5 Sdcbp Gm17174 Zfp185 Ldha Cped1 Lrrc45 Padi2 Zbtb10 Hmgcl Pdzd11 Ryr2 Atp2b4 Dusp2 Abhd4
Traf6 Spsb4 Spink2 Gngt2 Ash2l Tunar Kctd20 Cacna1c Myl12a Chil3 Gk5 R3hcc1 Adam19 Foxk2 Mettl24 Nubp2 Tatdn2 Myl1 Edem2 Adora1 Plxnd1 2810021J22Rik Ccdc158 Ttll11 Poln
Mgat1 Tmem86b Rhbdl2 Hkdc1 Slc37a2 Bche Tgif1 Slc5a3 Gm28047 H3-3a Echs1 Odr4 Vezt Spc25 Kansl1l Slc20a1 Ube2s Tmem123 Tecpr1 Rasgrp1 Kif1b Sh2b2 Ppp1r3e Tmc7 Hmgcs1
Acin1 Trmt112 Ears2 Nfix Snx19 Gtf3c6 Clec4g Ppp3cc Slc50a1 Cmc4 Aamdc Sat1 Smim43 Ano1 Adcy10 Gfod1 Gm28308 Vamp4 Ppm1h Rarb Ddx6 Ube2i Nufip1 Ctdspl Zc3h11a
Ap3m1 Btbd8 Dop1b Rnaseh1 Ets1 Tars3 Ube2q1 Oscp1 Yy2 Ccser1 Fam89b Prr15l Pkd1l2 Tbcc Ubr5 Mpi Teddm2 Stmn1 Slc75a1 Agpat1 Cep41 Inpp1 Zfp637 Phip D2hgdh
Hunk Fbxo4 Tex264 Ctla2a Hspa12b Gm10643 Plekhh1 Tmem223 Chka Atp5mc3 Rragb Ece2 Stk32c Mrpl47 Cfap20 Casd1 Tmem79 Gnmt Rnasek Dchs2 Gcnt4 Irf1 Zcwpw1 Dcaf5 Dusp23
Lrrc8a Pdgfd Snap47 Ubn2 Pkib Pbld1 Zfp800 Gm27029 Cthrc1 Smim7 Nt5c3 Nmt1 Sf3b1 Plin2 Cntn4 Rabl2 Rnf227 Rbak Mmp14 1700049E17Rik1 Ftsj1 Pknox1 Shld2 Dbil5 Itk
Trap1 Eml3 Barx2 Slco3a1 Col13a1 St7 Gm5468 Pvr Pfdn6 Zbtb7a Zdhhc23 G6pc3 Cntnap3 Pus1 Mak16 Gtpbp10 Ace Tas1r1 Tdrd3 Gm28051 Trem1 Oxsm Anpep Ppp2r3a Mpped2
Zfp109 Chm Cox8a Dcaf13 Lims1 Papola Ttll12 Ankzf1 Smim3 Nphp1 Cdk16 Elapor1 Naa10 Cep89 Nap1l4 Nkiras2 Ssc4d Syngr1 H2ac23 Slc27a6 Jmjd6 Ankrd37 Naga Gm20431 Zfp846
Agl Nop10 Rnf19b B4gat1 Pdk4 Gadd45a Ssbp1 Nos2 Jpt1 Lef1 Ccdc13 Itprid2 Nagk Tagln2 Vapa Wls Cdkl2 Reep5 Psmd14 Zfyve1 Actb Zfp879 Zfp866 Fam131a Tmem117
Tmem267 Bcl7a Prc1 Mlxipl Txndc15 Apc Arhgef12 Pold4 Ppp4r1 Fpgs P4ha3 Kazn Fem1c Cenps Armc10 Rpap3 Ptprd Kif12 Carhsp1 Ehhadh Arfgef1 Pigt Cfap300 Npr1 Fam110b
Sf3b2 Tbc1d1 Slc39a3 Uba5 Cst3 Rdx Tbc1d32 Cacna2d2 Mapkapk5 Fimp1 Nup214 Tbc1d25 Cep170b Ttbk2 Notch4 Slpi Cinp Gid4 Pygo1 Eif4enif1 Usp15 Fabp12 Racgap1 Myo19 Crb3
Ints6 Atpsckmt Nup107 Ephb3 Scyl3 Ttpal Sfswap Pik3c2a Fars2 Tmprss12 Osbpl1a Nexmif Nipal1 Ube2v1 Dcaf4 Pgpep1l Myl6b Tada2a Ensa Zfp329 Unc13d Usp40 Asl Pcdhgb5 Fermt2
Gpcpd1 Ifrd2 Fbxl19 Sh3gl1 Pim3 Washc3 Selenoi Ca4 Klhl32 Btbd1 Ribc1 Wdr86 Gpr19 Dydc1 Mrpl4 Sik2 Slc25a48 Erlin1 Poc1b Slc34a2 Tmeff1 Rmdn2 Cdh20 H2-T13 Stx5a
Mrpl30 Agps Mrm1 Kat14 Tnfrsf11b Ppan Sowahd Btc Prss23 Aqp3 Erbb2 Tnpo1 Gatm Marcks Zfp747 Nckap5l Gm3264 Btg2 Catsperd Ppp4r3b Pex1 Rpl18a Sertad3 Mmp2 Fahd2a
Ap1g2 Klf7 Ocln Marchf7 Nucleolin Cul2 Tnfaip3 Adamts10 Dusp9 Atg5 Marchf1 Trim32 Ywhah Hdac4 Mrpl28 Dact3 Kdelr3 Cntnap2 Cox14 Stc2 Pnpla2 Nmi Elovl1 Trim3 Drd4
Dus2 Zc3h4 Mindy4 Magi3 Tspan33 Ppm1f Ca12 Hsf2 Gm10549 Lrrc78 Rcan1 Usp32 Them6 Wdr5b P2ry14 Ttc39d Lrig2 Gal Capn5 Sox8 Trappc2b Gan Abhd17a Thtpa Rbks
Lrrc46 Il17rd Heatr5a Sirt3 Zfp600 Rnf220 Clk4 Bcl2l11 Poglut2 Eaf2 Hs6st2 Snrpd3 Rnf181 Tm7sf3 Dnase1l1 Babam1 Blzf1 H2ac25 Slc35g1 Xylt1 Cd55b Ddx43 Vmn1r91 Rpl23 Aebp1
Mre11a Reep6 Thnsl1 Gdf1 Ggct Cd80 Hmgb2 Armc1 Nuak1 Bud13 Bst2 Ankrd10 Crebzf Mdga1 Fzr1 Cirbp Myl12b Arrdc4 Rpl5 St13 Elane Traf4 Sntb1 Gpatch8 Dcaf12l2
Hoxd10 Clec2l Zeb2 Slc25a22 Tmco4 Slc52a2 Ndfip1 Nsun6 Dcun1d5 Afg1l Phlda1 Pih1d1 Cib1 Ppp1r12a Cyb561d1 Exo5 Adgrg2 Tmem40 Golm2 Phf12 Tprkb Pawr Ankrd24 Grb10 Scnn1g
Zfp384 Ism1 Trim36 Klhl14 Nat14 Mid1 Parp6 Vps37a Cenpp Ptprn2 Robo1 Gpr135 Kremen2 Disp3 Furin Kpna2 Enkur Fstl4 Tec Rassf6 Ntrk2 Pdk1 Arhgap19 Ints2 Cops6
Asb8 Cs Tm6sf1 Fam120a Mms22l Pacrgl N4bp2l2 Rps2 Ift56 Krt23 Snx15 Btbd9 Lysmd2 Pten Il1rl1 Ywhaz Actr8 Tmem38b Celf5 Fam193a Stat6 Sumf2 Traf3ip3 Fam199x Ecm1
Nup205 Mex3c Ktn1 Fam98a Smg7 Myo9a Mlh1 Atl2 Tex13c2 Xylt2 Ifi204 Slc35e1 Znhit2 Nfkbiz Tigd5 Myl4 Dpagt1 Vmn1r86 Pcm1 Cad Retsat Trappc6a Efcab7 Htr6 Rasal3
Psmb8 Utp14a Prps1l3 Upp1 Cux2 Dicer1 Tmem9b Fastk Wdr26 Cfap410 Dusp26 Snu13 Ngb Unc79 Arl6ip4 Uimc1 Irs2 Elovl2 Sack1d Cartpt Piga Bscl2 Tti2 Scrib Nfe2l2
Tle5 Gabpa Gm20479 Ankrd13d Lrch4 Fam120c Gtf2h5 Kpna7 Creb3 Lyrm7 Oaf Tuft1 Dnal4 Mrpl44 Myo3a Mmp8 Trps1 Hspb8 Pnma8a Stard3nl Elp3 Zfp770 Gm10295 Sphk2 Ermardl1
Ndufc1 Pml Dmbx1 Wdr3 Suz12 Tcaf2 Rfx2 Gipc2 Puf60 Prmt9 Fgf20 Tfcp2l1 Adar Adad1 Prss36 Crabp1 Elmod2 Napb Foxr1 Serf2 Pgam1 Fbxl5 Eef1g Glud1 Psma6
Il5ra Kif23 Cfap97d1 Ppp1r35 Whr1 Jph4 Tmbim6 Cyb5d1 Pkmyt1 Prpf8 Camta2 Mtif2 Cish F8a Pigu Tle3 Nme1 Gstm4 Rps15 Gmeb1 Naa16 Crkl Nme7 Spon1 Ptdss1
Airim Dvl1 Dgkq Smad2 Mcc Hnrnpul2 Cplx3 Mnx1 Zc3h14 Kctd10 Rbbp8 Ddb2 Arhgap25 Pla2g1b Gm10762 Exosc2 Ctsd Ndufb9 Rnf2 Recql5 Prpf3 Pola1 Scn2a Psma4 Dzip1
Sntg2 Mafa Hddc3 Rhoh Acot2 Btn2a2 Hif1a Acad10 Tmco6 Cela3b Agtrap Adgrv1 Ripply2 Klhdc8b Fgf18 Zfp369 Vstm2a Syk Slc35a1 Cherp Arap2 H2-T10 Mri1 Rnf103 Psmc5
Sh2d1b1 Arl4c Plbd2 Dmtf1 Ccdc85b H2bc12 Taf7l2 Rnf138 Lamp5 Dnm1l Clk2 Lsm14b Pias3 Vrtn Lrrc36 Cnnm1 Cnot7 Scfd2 Dop1a Slc12a9 Rnasel Kbtbd12 Lmnb2 Exoc5 Ppm1b
Rbsn Tlr6 Camk1d Rpl7a Tedc1 Kif21b Colgalt1 S1pr1 Smarcc2 Ankrd55 Sumo2 Rpa3 Hsd17b7 Gm26965 Ccin Clstn1 Mff Iws1 Col15a1 Colec12 Serpinb6a Acss1 Zcchc10 Slc12a5 Asb1
Baiap2l2 Fgl2 Abhd15 Aim2 Tmem120a Nrg2 Pkp4 Sec14l5 Sbno1 Slc4a1ap Rims3 Gmip 1810049J17Rik Slc9b1 Ramacl Pfdn1 Aifm3 Rcn1 Smarca5 Qtrt1 Dcaf12 Tubgcp4 Nub1 Snrpa1 Jak1
Wrap53 Pold2 Mtf1 Aqr Klf5 Smyd2 Tbc1d23 Ormdl1 Zkscan5 Aqp9 Tmem191 Cdk8 Popdc3 Rnls Adi1 Alyref2 Ppp2r1a Wnt4 Ebf2 Ino80d Slc19a3 Higd2a Csf2rb2 Fkbp6 Frrs1
Arfgap2 Oit3 Gm9955 Hsd17b14 Caprin2 Ube2d1 Trmt10c Atp1b1 Dph5 Cxcl17 Fam169b Fam135a Klhl28 Dnajb5 Med16 Psen2 Ttll8 Gdpgp1 Cibar2 Bend5 Myadml2 Dbt Zfp13 Ect2 Podnl1
Cbr3 Zfp324 Zkscan8 Golt1b Ct55 Pon2 Hacd2 Mkrn2 Rab30 Bag2 Pms2 Plaat1 S100a2 Ccdc116 Spryd4 Ccnh Bclaf3 Whamm Tmem59 Dlg2 Polr3gl Galnt3 Igtp Poglut1 Lig3
Npff Plekhg2 Kank3 Esm1 Trappc14 Ddit4l Ptprj Sgms2 Snrpa Copz1 Cyp46a1 Malt1 Tmem132d Senp2 Grk2 Celf1 Prrg2 Prrx2 Pno1 Tmem260 Arhgap4 Slc22a14 Bak1 Ints5 Tmem132a
Oma1 Jmjd1c Cdkal1 Kcna4 Scamp2 Adap1 Slc29a3 Scaf4 Skida1 Ndufa7 Srf Akap9 Spopl Xkr8 Lsm6 Zfp839 Ebna1bp2 Izumo4 Ppp1r15a Ube3d Rapgef1 Svop Uqcrc1 Kcnj16 Dusp11
Evi5l Arhgap35 Foxn3 Ubxn8 Tmppe Rhobtb1 Lemd3 Mtrex Brix1 Triap1 Cfap298 Taf7l Rbx1 Smpdl3a Klhl34 Mvb12b Stxbp2 Osgin1 Cdk7 Pdcd4 Cnp Arfip1 Pdxdc1 Lama1 Fah
Nup153 Atg2a Tomm34 Zfp980 Cacna1h Tent5d Pop4 Zbtb44 Mxra7 Adamts3 Ctsb Rdh10 Gm11116 Cracr2b Calm1 Rabep1 Zfp219 Cntn2 Dennd6b Lrrc15 Srp19 Prkag3 Lrrc27 Mthfd1 Haus2
Mast2 Gcn1 Smad4 Ankrd12 Stx8 Zfp37 Cyb5b Exosc9 Atf2 Ndrg4 Ndel1 Pign Slc10a3 Zfp937 Gpat3 Tomm40 Abhd17b Cd200 Septin9 H2bc1 Nup210l Rabgap1l Prpf38a Kcnh6 Pde6d
Slc39a8 Cfap45 1810024B03Rik Rpp25l Ppm1k Eif3l Rxylt1 Pdcd11 Ap4b1 Zfp791 Rad54l2 Mocs1 Mdc1 Rep15 Lrrc34 Slc30a5 Stard5 Otos Vps52 Cbx5 Bank1 Ppp1r37 Cdk1 Acot4 Clns1a
Grin1 Pcdh8 Hoxa4 Zfp229 Prickle1 Trdmt1 Zbtb16 Asah1 Ocel1 Usp1 Pcsk1 Tzmp1 Syngr4 Kcnn4 Mtx1 Ubald2 Brd8 Cxcl11 Nup155 Erich1 Crim1 Zswim1 Stub1 Katnip Vps16
Ddx49 Tmem14c Slc10a7 2610008E11Rik Chchd6 Gmppa Mgat5 Ttc3 Ppa2 Smg6 Tmem259 Ttll5 Zfp768 Nol10 Siglec1 Pdp2 Rpl4 Snx10 Bccip Slc29a1 P4hb Stx1b Prh1 Dph1 Ikzf5
Klf10 Dhx33 Fhad1 Zfp940 Zfp995 Rab25 Tnks2 Zfp759 Sertad2 Ippk Polr1c Aldh3a2 B930094E09Rik Gnpda1 Parp2 Tmem256 Sfxn5 Gm20422 Pif1 F2r Ccdc138 Med6 Rsph9 Ccne2 Ctcfl
Mfap3 Chuk Higd1a Nyap1 Clint1 Slc17a5 Itga4 Ca10 Rad17 Jagn1 Slc18a2 Il22ra1 Zzef1 Rhoq Sec16a Kmt2a Ppia Ccdc38 Camkk2 Fam234b Cdk2ap1 Wscd1 Nuf2 Ube2h Eif2b5
Zranb1 Fez1 Rgs1 Ly6g6c Nipsnap3b Nlrx1 Gm5444 Dis3l Ebpl Lamp1 Plekha1 Lpcat3 Pgs1 Gm9903 Nkx1-1 Tvp23a Gjd2 Olig2 H2ac12 Irgm2 Sox18 Tead2 Mex3b Tmem50a Fam53a
Jakmip1 Ska3 Dnaaf19 Prdx6 Tmem63b Chid1 Ech1 Tapt1 Mboat7 Fv1 Map3k4 Ptpra Irf3 Psmb10 Nup133 B2m Brsk1 Wbp4 Eif3b Kat6b Cnpy1 Dnlz Ripply1 Mastl Zfp266
Dpp4 Ackr3 Gpr75 Cul7 Polr3f Bend3 Drc8 Cops7b Cand1 Arpc5 Rfk Akr1c13 Glrb Dusp18 Barhl2 Ccdc174 Usp12 Bspry Ankrd54 Ddc Fbxo30 Tent5c Tmem80 Agap1 Sox17
Ociad1 Fuz Mtnr1a Ift20 A530084C06Rik Fbxw17 Hmgcll1 Soat2 Map3k6 Lifr Zfp91 Opa1 Gga3 Pcgf3 Mtln Styx Mideas Saxo1 Snai3 Lif Snx29 Dvl2 Ubl7 B4galnt1 Xbp1
Foxo6 Lhfpl6 Lpin3 Ivl Pemt Taok2 Kdm3b Dgcr6 Gsc2 Cebpg Morc2b Gopc Hipk1 Ufc1 Spry4 Phf14 Nelfb Col27a1 Zkscan4 Dgat1 Med19 Ptges3 Zfp1004 4930558K02Rik Pla2r1
Pmpca Rnf113a2 Septin8 Lect2 Urb2 Cdkl4 Gmpr2 Spg11 Rabl3 Mrpl32 Mpdz Pdhb Plcd3 Bahd1 Hars1 Hipk2 Wdr37 Fhip2a Slc23a2 Eaf1 Idh3g Me1 Lrrc40 Sardh Disp2
Adipor1 Adad2 Zfp708 Tpp2 P2ry10 Lrrfip2 Zmat5 Map4 Wbp2 Srrm3 Sox7 Rpusd2 Ninj1 Ahctf1 Tmem126b Tmem132b Cltc Camta1 Pdcd6 Katna1 Cbs Bcl2l1 Pms1 Dgkh Tmem88
Avl9 Dtnbp1 Septin11 Zfp729b Mrfap1 Thpo Rpl7 Jade2 Gng10 Lamtor4 Glb1l Hyal1 Elf3 Papss1 Arhgap33 Terf1 Rab22a Htr1a Pnkd Setd2 Cdk5 Pagr1b Trim37 Ncor2 Sema4b
Slc38a4 Ak1 Ppp2r5d Clu Mmp17 Orai1 Cdnf Fam20c Slc67a1 Gm14325 Ltb4r2 Dld Pde7b Atp6v0a4 Map6 Chit1 Vpreb1a Galnt1 Asb15 Tuba1b Prr16 Gm11992 Plag1 D16Ertd472e Nelfe
Ccng1 Dcph1 Slc35c1 Exosc3 Cfdp1 Grhl1 Cnbd2 Prpf39 Cenpe Tnfrsf23 Kmt2d Tmed7 Tubgcp5 Kctd9 Tspan4 Map10 Mkx Rad23b Cep290 Arhgap8 Fastkd1 Ankrd42 Stn1 Paqr4 Cbx4
Calr Homer2 Nsmce1 Sfta2 Dnali1 Ppp1r16a Cip2a Gpn1 Cfp Mvd Golgb1 Stim2 Npc1 Bzw2 Il12rb2 Kcnk3 Golga3 Itgal Abi2 Fgd5 Ksr2 Dnah6 Vcpkmt Esyt2 Cdc50a
Hacd1 Nsg1 Il6 Arpc2 Irak1bp1 Adam18 Dcaf11 Apoc2 Arhgap24 Sertm1 Socs3 Sfrp4 Fbxo27 Prg3 C2cd2l Rilp Bcat1 Rpl36a St6galnac6 Lrrc10b Gm20604 Ndufb10 Defb36 Ric3 Taf15
Arhgdia Heatr3 Dlgap1 Gmppb Tff2 Zfp280c Fam187b D930048N14Rik Chmp2b Esrra Hoxd8 Hbs1l Tmem44 Lap3 Plekha3 Ei24 Slc9a4 Hbegf Lax1 Trpm2 Me3 Lpar2 Gpr180 Hycc1 Gpc3
Wwtr1 Rhpn2 Trpt1 Golph3 Nup62cl Plppr3 Nr2c2 Ppme1 Minpp1 Casp8ap2 Pik3cb Ift52 Rps21 Dcun1d4 Phb2 Ccn1 Hap1 Nyap2 Swt1 Dcaf17 Utp20 Gm8237 Gm28043 Cimip5 B3gnt5
Cabp1 Tcea1 H2ac21 A730071L15Rik Psmc2 Parvb Myo18a Col25a1 Tiam1 Tgfbr1 Tspan14 Fcf1 Mtmr7 R3hdm4 Tanc1 Tma16 Dnai4 Gpr137c Orc5 Zscan12 Dguok Prdx4 Xpo6 Trmt9b Srp14
Pdgfrl Tmem18 Ric8a Aprt Pnpla1 CN725425 Tcp1 Gm28778 Pou3f1 Esf1 Flywch1 Wars2 Bivm Polr1f Mpz Aen Mettl8 Cutc Npdc1 Sf3a1 Cdr2 Zfp39 Dnajc27 Lrrc25 Cd300lf
Lrp1 Flii Tmem125 Gtf3c3 Bnip3l Traf3ip2 Ppic Atp6v1b2 Coq10a Rfc2 Zdhhc14 Ccdc127 Kirrel3 Nr2f6 Ripor1 Ypel2 BC024978 Pcdhga3 Tm9sf2 Ptgr3 Eif4g1 Slc25a20 Rp9 Mcm6 Gsk3b
Sycp2 Gcat Socs4 Zfp9 Vipr1 4930503L19Rik Tdrd7 Dnajc1 Plgrkt Trpm1 Marf1 Gm1110 Isyna1 Purg Abtb2 Tnni3 E2f8 Rplp1 Bcl11b Atf6 Atad3a B4galt1 Sh3bp5l Dmac2 Senp6
Cwc27 Fkrp Edaradd Wdfy4 Fcsk Pbk Pik3r2 Iars1 H2ax H1f3 Prrt1b Csnk1g2 Apela Dnttip1 Ring1 Cdv3 Des Fgfr2 Galk2 Rnf217 Ksr1 F13b Trpc7 Ski Dpp6
Rpap2 Ripk3 Calm2 Ahcy Fancd2os Pdp1 Arhgap17 Psmd11 Wipf2 Uggt2 Mink1 Tmem109 Klhl21 Zfp36l3 Pheta1 Tram2 Dennd4a Ndufa6 Triobp Ednrb Lamc2 Snrnp40 Srp72 Tmcc3 Knstrn
Ano7 Ppp1r15b Trappc5 Csde1 Ndrg3 Prpf31 Psma1 Rpl17 Gm28041 Wdr81 Dmrta2 Pip5k1c Rnft2 Birc6 Sumo1 Glrx5 Sugt1 Lrrc18 Irak1 Terb1 Mthfr Slc39a14 Plekho2 Samd15 Rassf5
Chrdl2 Mnd1 Gpr65 Srprb Tmx2 Rpl27a Cep131 Nrarp Ear6 Ms4a3 Bco1 Tube1 Rc3h2 Metap2 Dusp22 Alg6 Vps26b Traf1 Ptprc Tab2 Kcnj2 Uqcrq Psd4 Pde3b Tal1
Gm10961 Ribc2 Zup1 Rdh11 Ttc39a Dynlt4 Vrk1 Ddhd2 Mettl6 Prep Tm4sf5 Zfpl1 Sgk1 Rab26 Cisd1 Rbfox3 Mpzl2 Tmem234 Nif3l1 Ppp1r10 Gabarapl2 Ly6e Fggy Grhpr Stau1
Wdr19 Grcc10 Ptges Rgp1 Itpr2 Slc3a2 Gimap6 Dpy19l3 Tsen15 Ddx59 Eef1akmt1 Scpppq1 Rab4b Zpbp Ctnnd2 Clip2 Sel1l3 Pdlim3 Ckb Tuba8 Nicol1 Trem3 Kctd6 Lypd6b Dnajc3
Slc16a14 Pax6 C5ar2 Stk11 Lig1 Sec22a Taf13 Josd2 Ptpn12 Pom121 Cstdc5 Gphn Tmem196 Slc25a46 Kansl2 Mro Clec16a Pym1 Dido1 Adamts9 Zfp128 Men1 Ucp2 Fndc3b Thumpd1
Phtf2 Tcf19 Gsk3a Psph Wipf1 Lman2 B3galt5 Tmub1 Kcng3 Gpi1 Errfi1 Gda Ccdc57 Psmc4 Zfp296 Incenp 4933406P04Rik Actr2 Pitpna Scn3b Mast4 Atp6v1a Lig4 Slc33a1 Mzt1
Emc2 Ppp3ca Hdx Zfp953 Ephx3 Pwwp2b Tecpr2 Cdc40 Sfi1 Rbfox2 Ndufa9 Yars2 Ddah1 Anapc10 Neil2 Dmxl1 Ccdc157 Ddx41 Lbh Nfkbib Cep170 Rnf31 Hoga1 Pcna Hhatl
Scimp Fstl5 Aimp2 Sh3bp4 Slc6a4 Fscn1 Ghr Hyls1 Rassf1 St3gal4 Nln Zfp703 Nutf2 Amd1 Gpr68 Atg16l2 Cdkn3 Tars1 Eral1 Pkn2 Zfp398 Sp1 Upf1 Tomm40l Fignl1
Rnf26 Rapsn Bcl10 Pcdh7 Cldn15 B3galt6 D3Ertd751e Flad1 Itgbl1 Fbxo22 Larp6 Eif3i H2bc22 Fstl3 Bend6 Grik3 Srsf12 Il4i1 Ipo5 Gemin6 Dlgap2 Cetn4 Wdr13 Mei1 Neurog3
Acsbg2 Nudcd1 Sipa1l1 Apol6 Epha4 Gm11042 Drap1 P2ry2 Ing4 Fam78a Pdgfc Tchp L1cam Gpbp1 Tox3 Ica1 Tbkbp1 Omg Tfpt Phactr4 Tmem106a Rbmx Vps18 Sdhaf2 Dock10
Cask Scel Vps39 Ccsap Xaf1 Ctnnbl1 A730061H03Rik Bag5 Mcoln1 Borcs6 Znrf2 Slc49a4 Ccdc150 Lacc1 Wdr59 Slc15a4 2410137M14Rik Rabep2 C1qc Copb1 Ppp2r3d Dcun1d3 Wasf2 Fastkd5 Lrwd1
Cks1b Szt2 Ahdc1 Timm22 Psma3 Zfp281 Cwh43 Gins4 Mtpn Slc35e3 Otop1 Htr5a Taf6l Zbed3 Ghitm Dok2 Fam110a Chdh Lmbr1l Phyhipl Treml2 Stt3a Slc25a51 Pik3c2b Pigz
Vps13c Mast1 Zfp638 Fktn Rnf167 Camp Rtn4 Atp11b Ahi1 Kremen1 Pmaip1 Scara3 Xkr7 Bap1 Fut2 Lck Cyp4f18 Zhx3 Gas6 Iqsec1 Pcsk4 Rbm20 Slc12a7 Ttc27 Pnldc1
Rchy1 Tada1 Zfp1005 Clic4 Bmal2 Synj2bp Dctn4 Haus4 Terf2 Ptp4a3 Cfap36 Phb1 Atg7 Pik3r4 Plekha5 Nsf St8sia3 Ccdc162 Slc45a3 Marchf4 Lsm10 Nme4 L1td1 Rundc3a Rgs18
Slc6a5 Snapin Fech Zfand3 Lzts1 Zfp952 Scg2 Dmap1 Atoh1 Aldh8a1 Zfp663 Pcolce2 Cggbp1 Arhgap42 Rsph10b Selenop Naxd Psat1 Hacl2 Zfp507 Snrpn Chd1l Comt Galr3 Kcnd1
Arl13b Setd1a Nsun5 Mecr Ttc1 Agpat3 Tbpl1 Cxcl3 Dhdds Lhfpl2 Ip6k1 Ttll6 Fbxo24 Dctn1 Ino80b Rln1 Txnrd2 Smim29 Pcnx2 Timm10 St14 Akt1 Gtf3c1 Dhrs9 Cdadc1
Ybx1 Mdga2 Rsl1 Tlr5 Alas1 Lrtm2 Rgs14 Ak4 Ice1 Grb7 Srsf9 Syncrip Nsg2 Fut2b Rsl24d1 Tarm1 Raet1e Mix23 Clec12a Fev Proser2 Msl3l2 Ankmy2 Cblc Tmsb4x
Hsd17b4 Oga Plagl2 Dnmt3b Dck Gm9776 Erfe Elk4 Zfp27 Jak2 Tgfb2 Glis1 Hpse Entrep2 Rpl9 Urb1 Ccno Med11 Rasgrp2 Mtmr14 Psme4 Gsta3 Timmdc1 Plekhd1 Ptgfrn
Tarbp1 Tpgs1 Plk3 Spata17 Birc3 Ank2 Skor1 Gm21738 Traf5 Smarcc1 Pfkfb3 Ercc2 Kpna4 Ugt1a1 Ttc17 Cgref1 Hspb9 Mdfic Cenpb Syce2 Copb2 9130230L23Rik Fbxo45 Timm8a1 Polb
Emx1 Ptch1 Erh Gm19684 Npw Zfp574 G3bp1 Fgd4 Exosc10 Ckap2l Cpn2 Tram1l1 Spty2d1 Pde4a Camk4 R3hdm2 Gm21992 Pdk2 Homer1 Bach2 Znhit1 Hps1 St3gal6 Acly Napa
Spi1 Zfp740 Tfb2m Tfap2c Cdca3 Nudcd2 Stk32b Rpl18 Ythdf2 Ints8 Itga5 Cpsf1 Gltp Zfp62 Slc6a17 Alcam Atp6v1f Zeb1 Fam124a Sema7a Tdp1 Spata1 Bag4 Exoc3 Narf
Abl1 Pet100 Hdac5 Pip4k2a Lrp2 Zfp275 Prob1 Pikfyve Tesk2 Cyb561d2 Acot1 Tgds Csf2rb Edf1 Pcdhga4 Rab2b Rab35 Slc25a4 Lsp1 Zfp94 Msi2 Osr2 Lrsam1 Slc22a4 Cep68
Ncapg Ctcf Sigmar1 Bysl Cdc26 Btbd18 Lepr Rasd2 Slc4a8 Dctn5 Map1lc3b Atg16l1 Osgep Hspbp1 Zfp3 Taldo1 Gad2 Pfkp Rb1cc1 Pum3 Ermp1 Crem Git1 Cdkn1b Mef2a
Syn1 Casz1 C1qbp Adgrl2 Gramd1c BC035044 Plaat5 Dedd Rad51ap2 Lamp2 Cyb561a3 Dipk1a Tbc1d10b Atp23 Camk2b Kcnab1 S100a4 Scn9a Zfp382 Wbp11 Rmi2 Ppfia1 Bicd1 Rcor3 Rps28
Zkscan14 Pxk Thbs4 Tcf15 Zfp444 Efemp1 Zcchc8 Reps2 Srm Nkain3 Abl2 Igfbp3 Olfml2b Dclre1a Ubxn2b Fbf1 Creb3l1 Gm10306 Nsl1 Tlr8 Lrfn2 Akirin1 Fbxo47 9530068E07Rik Qdpr
Cacna1a Bcor Gemin4 Snhg16 Dhx34 Sox5 Nudt4 Or8k25 Tmem132e Nit1 Nsmce2 Cic Tmco1 Ism2 Matk Arl4d Ntmt1 Smg1 Plekhf2 Mrpl52 Gpatch3 S1pr2 Fbxl9 Prag1 Mrps15
Sox11 Nek5 Arf5 Rai1 Ntan1 Smarcad1 Prpsap2 Nfkbie Ptcd2 Gsg1l2 1500011B03Rik Nanos1 Hcrtr2 Grid2 Tmem179b Mageb16 Trappc11 Tmem138 Cacng3 Atp8a1 Phc3 Slco1a4 Foxp1 Rab11fip2 Ncam1
Cdc73 Fra10ac1 Cox18 Tor3a Mrm3 Slc33a2 Acot11 Eif4a1 Rpl10 Ikzf2 Cd3g Pip4k2b Arhgap18 Dhx37 Stil Dok3 Myh14 Hmx3 Bbs10 Mcl1 Aldh2 Sult5a1 Usp37 Zfp808 Spcs2
Ints14 Cenpu Ppara Snap23 Nsun2 Mtres1 Alms1 Ssr2 Hdgfl2 Agk Tnfrsf26 Pogz Zscan25 Rps23 Ica1l Fgf12 B230307C23Rik Rhog Or10aa1 Sbk1 Ddx54 Tnrc18 Ncstn Leng1 Ncam2
Mterf1a B3galnt1 Lsm1 Wdcp Tcta Stum Thop1 Prdm11 Abcg1 Smc1a Spa17 Hapln1 Uba7 Ankrd22 Prr7 Tmod2 Aldoc Polr1a Gm10300 Utp23 Rhoj E2f6 Alg3 Scamp1 Angel2
Zfp57 Mageh1 Thap1 Jag1 Csnk1e Cx3cl1 Rlf Shisa6 Cttnbp2 Psma7 Rnf32 Mknk1 Zswim7 Eef1e1 Zc2hc1c Atg9a Tbx15 Ttc38 Slc6a6 Flvcr1 Zfp825 Zfp248 Nrtn Ebf1 Zfp689
Wbp1l Rab7b Hadhb Cxcl2 Npepps Tapbp Snrpc Adam9 Ushbp1 Klf15 Zfp710 Gna13 Mrpl9 Dlk2 Cpz Ust Pabpc4 Ift46 C3 Keap1 Otub1 Ccdc136 Vps72 Kif3c Specc1
Kif20b Polr1g Ccdc149 Pggt1b Ift70a1 Sem1 Ell3 Golim4 Usp28 Pkn3 Sars1 Ormdl2 Zfp691 Ugt1a6b Tead3 Ube2n Or5p76 Ddrgk1 Vps13a Dpf2 Pdia5 Zswim8 Ccnb1 Itga9 Usp48
Lefty1 Dhcr24 Eapp Rpl7l1 Gtf2e1 Cflar Fosb Mrps27 Arnt Lrpprc Zfp207 Nr4a1 9430015G10Rik Tmem91 Cdh10 Ptgr2 Dcp2 H2ac11 Gpank1 Slc9a5 Lyar Rnf41 Luc7l2 Fam76b Cercam
Snrpb Lzts2 Xntrpc Ptpre Mtnd2 Senp1 Mob3b Rassf2 Bod1l Stpg1 Aptx Prss50 Cep295 Gorasp1 Atp5pf Luc7l3 Rabgef1 Ncf1 Rerg Slc2a3 Samsn1 Snapc1 Sf3b3 Mon1b Sinhcaf
Siah2 Csnk2a1 Jdp2 Stox2 Zfp947 Uqcr10 Rogdi Usp38 Slc7a9 Tnip2 Tcte2 Col16a1 Baz1b Casp2 Ercc8 Impact Calb1 Gstk1 Grm3 Elavl2 Itgb4 Kcnmb4 Cyp11a1 Siglec5 Garre1
Zfp82 Fyn Slc16a5 Cds2 Nmu Lpo Hrh3 Kctd19 LTO1 Chst11 Ggt5 Bmper Rbpms Wdr47 Mfng Tfpi Syt2 Zfp976 Epn1 Zbtb14 Sh3glb2 Arf2 Ctdp1 Urgcp Mphosph8
Gba2 Ing1 Haus3 Jph3 Sash1 Ctif Slc25a38 Prss35 Asxl3 Zfp174 Cep97 Slc12a2 Snx31 Gnai2 Arsa Lypd6 Eif1a Idh1 Csta3 Dnajc9 Slc25a13 Terb2 Srek1ip1 Syt13 Hsph1
Mtx2 Gpn3 Cd109 Pgm2l1 Snta1 Sapcd1 Rdh13 Rbm26 Atf7ip Gtf2f2 Itsn2 Gtf2a1 Meioc Amdhd1 Syne3 Ifngr2 Bltp1 Swsap1 Zfand4 Rfxank Nsmaf Dpysl5 Spesp1 Acvr1b Elmod1
Ndufa5 Catip Icam5 Plcb2 Dnajc19 Zfp119b Gna12 Cwc25 Rab3d Ralgapa1 Mks1 Dlx2 Iqank1 Dach1 Usp13 Scaf8 Abhd14a Ranbp3 Ccl3 Slc61a1 Pcnp Grwd1 Gtf2ird1 Rplp2 Apobec1
Pafah2 Asic1 Tjap1 Tmed8 Etv1 Lgi1 Zfp788 Il18rap Uvrag Lhcgr Fanci Cd63 Tmem115 Eif2b1 Uck1 Zfp696 E030030I06Rik Gpalpp1 Xpnpep1 Tent4a Cpe Mrpl24 Arhgap30 Nfat5 Slc27a2
Atp5f1b Zfp277 Slc2a6 Irx1 Prpf40a Ccdc60 Strn4 Fam76a Ldah Esrp2 Stk35 Cul9 Psmd3 Ift88 Nomo1 Etl4 Wdr83 Nudt7 Mark1 Gli1 Ift54 Chfr Zfp46 Sms Creb3l3
Blmh Mark2 Dusp3 Slc35a3 Hnrnpa2b1 Greb1 Cpne1 Klhdc1 Myo9b 6030452D12Rik Acot9 Erlec1 Parp14 Zfp354c Slc25a17 Snx24 Rad21l Hand2 Arpp21 Kctd15 Pfkfb2 Smim5 Lrr1 Slc6a2 Gm42688
Phf21a Ankrd27 Clp1 Naa11 Eef1b2 Zfp322a Fut8 Epm2aip1 Tmem131l Atp2b2 Ccdc9b Dffa Harbi1 Nf2 Rab11fip5 Eva1b Pfdn4 Utp15 Mrps16 6330409D20Rik Smim33 Slc22a15 Pgrmc1 Sdc2 Hacl1
Gm5084 Ccdc163 Crybg2 Ubap2 Ccnjl Zscan10 Mthfs Rbis Elmod3 Oaz2 Wdr48 Rtel1 Slc60a2a Fcmr Topbp1 Dbi Htr5b Ccnt2 Perp Ccl20 Rab33b Kcnj12 Prr11 Gadd45b Idh3b
Fgd1 Ppp6r1 Ino80e Get4 Nek1 Timm10b Sfmbt1 Krtdap Zim1 Fbxo48 Swi5 Serac1 Cyp20a1 Sec22b H2bw2 Senp5 Cog2 Rpl27 Selplg Tcea3 Aldh9a1 Ntrk1 Cenpx Eif4h Prr3
Zfp319 Arl3 Ndufv3 Chd2 Niban3 Vrk3 Kif22 Txndc17 Heca Pals1 Rpl30 Secisbp2 Ctsa Gns Pprc1 Phlpp2 Taf1c Mfsd6l Trpv2 Rnf144a Nkain1 Scx Lmo2 Sack1f Ptpn6
Gpr85 Il4ra Chmp5 Itih5 Tex9 Gm28044 Septin7 Hoatz Rnf14 Fgd3 Ext1 Itpkc Cnnm3 Mpnd Synpo2 Hsdl1 Bmi1 Hmgn3 Prkcg Map3k2 Ezr Paqr8 Pik3r3 Prorsd1 Cpsf6
Vmp1 Clrn1 1700020L13Rik Pou2f1 S100a6 Sgip1 Sh3bp5 Naca Irx2 Fam167a Rmc1 Hoxc8 Nufip2 Mrps22 Rsbn1 Srcin1 Cfap210 Acaa2 Igf1r Mrps5 Mga Fam168b Crnkl1 Ipo13 Hnrnph1
Setd7 Ybx2 Sp110 Rybp Myh9 Atp8b5 Gm28036 Hook2 Napg Csrp2 Atad5 Ptprf Selenof Mylip Obsl1 Psmd9 Rps6ka2 Csnk1a1 Mical1 Fbxw5 Gab2 Dnajb4 Gins1 Alkbh5 Kcng1
Rad52 Cfap184 Snx5 Cntrob Plp2 Thbs3 Ift80 Rab11fip1 Cacybp Pheta2 Txndc11 Meis2 Alyref Flt1 Klra2 Slc25a30 Irak4 Gm20517 Rcor1 Arhgef10l Plce1 Ido1 Mrgpre Chd8 Pter
Gne Tmem150a Xkr5 Tcp11l1 Herpud2 Cst7 Cacng2 Dync1h1 Mboat1 Steap1 Rufy1 Lhx1 Rhebl1 Ap1m2 Lrp11 Eif5b Etnk2 Tango2 Grina Efna1 Saysd1 Cops9 Actg1 Zwilch Ndufaf7
Apaf1 Bbs7 Zpbp2 Fnip2 H1f0 Map1a Eno4 Rpl41 Tlcd1 Col7a1 Fam50a Cd164 Chrm2 Acyp1 Qrfpr 4930447C04Rik Sdad1 Taf8 Mcm7 Ddx47 Gata2 Zfp51 Clcn4 Mctp1 Pigm
Wdr53 H2bc4 Clca4b Tspan5 Gstm5 Fndc3a Ints12 Rnf44 H2bc18 Acad12 Sp3 Nup37 Rpl8 Slc2a7 Gpr21 Ier2 Zfp354a Vwa1 Arhgap10 Mrps28 Lnpk Saxo2 Txnip Chmp3 Fam120b
Ggnbp1 Xpo4 Boll Stat3 Gca Gdpd1 Chmp6 Zfp146 Tamalin Lama5 BC049762 Armc5 Cimap1b Mysm1 Rtn4ip1 Zfp1008 Rrp12 L2hgdh Podxl Def6 Ascc3 Usp11 Bud31 Acvr2b Gnaz
Bcar1 Tax1bp3 Prrg1 Tnks Ttyh1 Kpna6 Ackr4 Scamp3 Phospho1 Maco1 Stk39 Heg1 Dnaja2 Tes Jun Tmem144 Herc2 Dgkg Rad23a Ndufaf6 Ift122 Plcg1 Hlf Kpna1 Bach1
Osbpl6 Tom1 Nqo2 Map1lc3a Dpy19l4 Pxn Atxn7l2 Pias4 Cdca7l Hoxc10 Man2a2 Ecd Zfp36l2 Plek2 Hlcs Zbtb4 Tmem271rt Mtf2 Abcc5 Zfp385b Tasor Psmf1 Art5 Ccdc77 Birc5
Ppox Ovca2 Eif5a2 Ccnj Cactin Ifi27l2a Rrp9 Cybc1 Safb Mapk1 Msgn1 Kcp Degs1 Kbtbd7 Faah Cspg5 R3hdm1 Ivd Ift172 Tlcd4 Misp3 Ctla2b Stam2 Tulp2 Gm20458
Gpat2 Tmem42 Gpc2 Ttyh2 Rps27 Polr2g Prox1 Myzap Acsf3 Rita1 Cdk10 Ift38 S100a11 Rev3l Chrnb4 Chsy1 Abcg4 Tmem87b Chrm3 Nckipsd Gask1b Rfx1 Rps6ka1 Med1 Il12b
Rbm34 Tmem266 Hvcn1 Zbtb49 Cdh13 Plcl1 Mpped1 Zfp933 Pcbp3 Ppl Ap2a2 Sri Abcd2 Apbb1 Grid1 Lrrc74b Basp1 Tbx2 Hmcn2 Zfp426 Ifit2 Dipk1b Hdac1 Nmnat1
